Organism: Homo sapiens
Source: Harmonizome dataset DISEASES Text-mining Gene-Disease Association Evidence Scores 2025
Set type: disease
Association: gene-disease associations from automated text-mining of biomedical literature
Measurement: association by text-mining

Genes (28):
TYR, OCA2, FES, SLC45A2, TYRP1, INPP5F, EDEM1, CYP20A1, PMEL, DCT, LRBA, ABCA4, LIPC, VPS33A, CANX, MC1R, FKBP14, SBF1, ZNF469, RPL38, HBB, STX16, BCKDHB, RAB38, PRUNE2,
MNT, RPS27, MTO1

Gene set: Oculocutaneous albinism type IA
